Kinase: ACVR1B (activin A receptor type 1B)
Species: Homo sapiens
Database: KEA3, Cheng.PPI library
Content: binding partners compiled by Cheng and colleagues

Interacting proteins (22):
- SMAD3 (SMAD family member 3)
- INHBA (inhibin subunit beta A)
- BMPR2 (bone morphogenetic protein receptor type 2)
- ACVR2A (activin A receptor type 2A)
- SMAD7 (SMAD family member 7)
- SMURF1 (SMAD specific E3 ubiquitin protein ligase 1)
- INHBC (inhibin subunit beta C)
- PRKACB (protein kinase cAMP-activated catalytic subunit beta)
- SMAD2 (SMAD family member 2)
- INHBB (inhibin subunit beta B)
- SNX2 (sorting nexin 2)
- NEDD4L (NEDD4 like E3 ubiquitin protein ligase)
- OS9 (OS9 endoplasmic reticulum lectin)
- BAG6 (BAG cochaperone 6)
- IGSF1 (immunoglobulin superfamily member 1)
- SMAD4 (SMAD family member 4)
- TGFBRAP1 (transforming growth factor beta receptor associated protein 1)
- SNX1 (sorting nexin 1)
- CRIPTO (cripto, EGF-CFC family member)
- ACVR2B (activin A receptor type 2B)
- ELAVL1 (ELAV like RNA binding protein 1)
- RXRA (retinoid X receptor alpha)
